microRNA set: interleukin-6-mediated signaling pathway
Species: Homo sapiens
Database: miEAA, miRPathDB GO Biological process mature

microRNAs (14):
- hsa-miR-451a
- hsa-miR-9-5p
- hsa-miR-124-3p
- hsa-miR-125b-5p
- hsa-miR-125a-5p
- hsa-miR-26a-5p
- hsa-miR-23a-3p
- hsa-miR-203a-3p
- hsa-miR-146a-5p
- hsa-miR-155-5p
- hsa-let-7c-5p
- hsa-miR-223-3p
- hsa-miR-4720-3p
- hsa-miR-4804-3p
